monosaccharide transmembrane transport
Escherichia coli K-12, Gene Ontology annotations

The process in which a monosaccharide is transported across a lipid bilayer, from one side of a membrane to the other. Monosaccharides are the simplest carbohydrates; they are polyhydric alcohols containing either an aldehyde or a keto group and between three to ten or more carbon atoms. They form the constitutional repeating units of oligo- and polysaccharides.

Identifier: GO:0015749
Parent terms: is a carbohydrate transmembrane transport
Child terms with annotated genes: hexose transmembrane transport (34); pentose transmembrane transport (16); L-ascorbic acid transmembrane transport (3); 2-keto-3-deoxygluconate transmembrane transport (1)
Aspect: biological process
Evidence codes: IEA electronic annotation

Genes annotated directly: involved in, IEA (5):
mglA xylG alsA rbsA araG

Further genes annotated to more specific terms (43):
- agaD (cryptic galactosamine-specific PTS enzyme IID component)
- alsB (D-allose ABC transporter periplasmic binding protein)
- alsC (D-allose ABC transporter membrane subunit)
- araE (arabinose:H(+) symporter)
- araF (arabinose ABC transporter periplasmic binding protein)
- araH (arabinose ABC transporter membrane subunit)
- fruA (fructose-specific PTS multiphosphoryl transfer protein FruA)
- fruB (fructose-specific PTS multiphosphoryl transfer protein FruB)
- frvA (putative PTS enzyme IIA component FrvA)
- frvB (putative PTS enzyme IIBC component FrvB)
- frwB (putative PTS enzyme IIB component FrwB)
- frwC (putative PTS enzyme IIC component FrwC)
- frwD (putative PTS enzyme IIB component FrwD)
- fryB (putative PTS enzyme IIB component FryB)
- fucP (L-fucose:H(+) symporter)
- galP (galactose:H(+) symporter)
- kdgT (2-dehydro-3-deoxy-D-gluconate:H(+) symporter)
- malX (PTS enzyme IIBC component MalX)
- manX (mannose-specific PTS enzyme IIAB component)
- manY (mannose-specific PTS enzyme IIC component)
- manZ (mannose-specific PTS enzyme IID component)
- mglB (D-galactose/methyl-galactoside ABC transporter periplasmic binding protein)
- mglC (D-galactose/methyl-galactoside ABC transporter membrane subunit)
- mngA (2-O-alpha-mannosyl-D-glycerate specific PTS enzyme II)
- ompL (putative outer membrane porin L)
- ptsA (putative PTS multiphosphoryl transfer protein PtsA)
- ptsG (glucose-specific PTS enzyme IIBC component)
- rbsB (ribose ABC transporter periplasmic binding protein)
- rbsC (ribose ABC transporter membrane subunit)
- rhaT (rhamnose/lyxose:H(+) symporter)
- setA (sugar exporter SetA)
- setB (sugar exporter SetB)
- setC (putative exporter SetC)
- ulaA (L-ascorbate specific PTS enzyme IIC component)
- ulaB (L-ascorbate specific PTS enzyme IIB component)
- ulaC (L-ascorbate specific PTS enzyme IIA component)
- xylE (D-xylose:H(+) symporter)
- xylF (xylose ABC transporter periplasmic binding protein)
- xylH (xylose ABC transporter membrane subunit)
- yjfF (galactofuranose ABC transporter putative membrane subunit YjtF)
- ytfQ (galactofuranose ABC transporter periplasmic binding protein)
- ytfR (galactofuranose ABC transporter putative ATP binding subunit)
- ytfT (galactofuranose ABC transporter putative membrane subunit YtfT)
